glycerol
Homo sapiens, Harmonizome dataset GeneRIF Biological Term Annotations

A triol with a structure of propane substituted at positions 1, 2 and 3 by hydroxy groups. (Chemical Entities of Biological Interest Ontology, CHEBI_17754)

Set type: biological term
Association: gene-biological term associations from literature-supported statements describing functions of genes
Measurement: association by literature curation

Genes (19):
LGALS3, PPARG, LYPLA2, GK, PNLIPRP2, EIF4E, DGKE, LIPE, CEL, GPD1, DGKZ, AQP9, AQP3, HNF4A, AQP10, DGKG, DAGLB, PAH, AQP7
